# rostral thalamic nucleus

Organism: Danio rerio
Source: Alliance of Genome Resources curated wild-type expression
Aspect: zebrafish anatomy

Diencephalic nucleus which is located in the anterior portion of the dorsal thalamus.

Genes expressed here (19):
- bpifcl (BPI fold containing family C, like): (Adult, RNA in situ) PMID:28801581; (Juvenile:Days 45-89, RNA in situ) PMID:28801581
- gad1b (glutamate decarboxylase 1b): (Adult, RNA in situ) PMID:19673006
- adgrl3.1 (adhesion G protein-coupled receptor L3.1): (Adult, RNA in situ) PMID:22508465
- cadm3 (cell adhesion molecule 3): (Adult, RNA in situ) PMID:18095341
- zbtb18 (zinc finger and BTB domain containing 18): (Adult, RNA in situ) PMID:26107416
- pcdh17 (protocadherin 17): (Adult, RNA in situ) PMID:25612302
- septin8a (septin 8a): (Adult, RNA in situ) PMID:28414113
- id2a (inhibitor of DNA binding 2a): (Adult, RNA in situ) PMID:26107416
- cadm2b (cell adhesion molecule 2b): (Adult, RNA in situ) PMID:18095341
- alpl (alkaline phosphatase, biomineralization associated): (Adult, RNA in situ) PMID:32770041
- cadm2a (cell adhesion molecule 2a): (Adult, RNA in situ) PMID:18095341
- septin8b (septin 8b): (Adult, RNA in situ) PMID:28414113
- id3 (inhibitor of DNA binding 3): (Adult, RNA in situ) PMID:26107416
- id4 (inhibitor of DNA binding 4): (Adult, RNA in situ) PMID:26107416
- id1 (inhibitor of DNA binding 1, HLH protein): (Adult, RNA in situ) PMID:26107416
- rbfox1 (RNA binding fox-1 homolog 1): (Adult, RNA in situ) PMID:38374212
- pcdh19 (protocadherin 19): (Adult, RNA in situ) PMID:25612302
- htr1d (5-hydroxytryptamine receptor 1D): (Adult, RNA in situ) PMID:18839395
- hrh3 (histamine receptor H3): (Adult, RNA in situ) PMID:32743878

Identifier: ZFA:0000427
Synonyms: anterior thalamic nucleus; nucleus anterior thalami
Parent terms: is a diencephalic nucleus; part of dorsal thalamus
